Organism: Macaca mulatta
Source: Gene Ontology annotations
Aspect: biological process
Evidence codes: IEA electronic annotation

Genes annotated directly: involved in, IEA (4):
DNAAF19, ZIC3, DNAAF1, CCDC39

Further genes annotated to more specific terms (1):
- NPHP3 (nephrocystin 3)

GO term: determination of digestive tract left/right asymmetry
Determination of the asymmetric location of various parts of the digestive tract with respect to the left and right halves of the organism. The digestive tract is the anatomical structure through which food passes and is processed.
Identifier: GO:0071907
Synonyms: determination of gut left/right asymmetry; determination of left/right asymmetry of the digestive tract
Parent terms: is a determination of left/right symmetry; part of digestive tract development
Child terms with annotated genes: determination of intestine left/right asymmetry (1); determination of stomach left/right asymmetry (1)
